PMC3470785-NIHMS377161-supplement-14.pdf-206-WEE1 WEE1
Homo sapiens, Enrichr library Rummagene kinases

Study: PMC3470785
Set type: gene sets mined from supplementary tables of open-access papers
Resource: https://rummagene.com/

Genes (19):
- ANKRD53 (ankyrin repeat domain 53)
- AP2A2 (adaptor related protein complex 2 subunit alpha 2)
- ATP2B1 (ATPase plasma membrane Ca2+ transporting 1)
- CYFIP2 (cytoplasmic FMR1 interacting protein 2)
- FAS (Fas cell surface death receptor)
- FUS (FUS DNA/RNA binding protein)
- GORASP1 (golgi reassembly stacking protein 1)
- IGFALS (insulin like growth factor binding protein acid labile subunit)
- MPHOSPH9 (M-phase phosphoprotein 9)
- MYH7B (myosin heavy chain 7B)
- PARP2 (poly(ADP-ribose) polymerase 2)
- PHF3 (PHD finger protein 3)
- PLD1 (phospholipase D1)
- SMARCA4 (SWI/SNF related BAF chromatin remodeling complex subunit ATPase 4)
- SNRPA1 (small nuclear ribonucleoprotein polypeptide A')
- SUCLG2 (succinate-CoA ligase GDP-forming subunit beta)
- THBS1 (thrombospondin 1)
- USF2 (upstream transcription factor 2, c-fos interacting)
- ZNF880 (zinc finger protein 880)
